Organism: Mus musculus
Source: MSigDB 2026.2.Mm, GO biological process

Members (5):
- Col6a1 (collagen, type VI, alpha 1)
- Crhbp (corticotropin releasing hormone binding protein)
- Diaph1 (diaphanous related formin 1)
- Diaph2 (diaphanous related formin 2)
- Nppc (natriuretic peptide type C)

Set: GOBP_MULTICELLULAR_ORGANISMAL_LOCOMOTION
multicellular organismal locomotion
Exact source: GO:0071965
